# intracellular arginine homeostasis

Organism: Arabidopsis thaliana
Source: Gene Ontology annotations
Aspect: biological process
Evidence codes: IMP mutant phenotype

A homeostatic process involved in the maintenance of a steady state level of arginine within a cell.

Genes annotated directly (1):
- AT1G31690 (Copper amine oxidase family protein): involved in, IMP PMID:28383668

Identifier: GO:0090465
Synonyms: arginine homeostasis; cellular arginine homeostasis
Parent terms: is a intracellular amino acid homeostasis
